Organism: Homo sapiens
Source: Probes & Drugs

Targets (5):
- DHFR (dihydrofolate reductase): biochemical pActivity 5.4
- FOLA: biochemical pActivity 4.7
- LMJF06.0860/LMJF_06_0860: biochemical pActivity 4.9
- LMNA (lamin A/C): biochemical pActivity 4.65
- SKA: biochemical pActivity 6.49

Compound: PD217851
